Organism: Macaca mulatta
Source: Gene Ontology annotations
Aspect: molecular function
Evidence codes: IBA biological aspect of ancestor

Genes annotated directly (1):
- LOC701437 (glycine N-acyltransferase-like protein 1): enables, IBA

GO term: L-glutamine N-acyltransferase activity
Catalysis of the reaction: acyl-CoA + L-glutamine = CoA + N-acyl-L-glutamine.
Identifier: GO:0047946
Parent terms: is a L-amino-acid N-acetyltransferase activity
